Organism: Mus musculus
Source: Gene Ontology annotations
Aspect: molecular function
Evidence codes: IDA direct assay; ISO sequence orthology

Genes annotated directly (2):
- Dctpp1 (dCTP pyrophosphatase 1): enables, IDA PMID:17320107
- Dut (deoxyuridine triphosphatase): enables, ISO

GO term: pyrimidine deoxyribonucleotide binding
Binding to a pyrimidine deoxyribonucleotide, any compound consisting of a pyrimidine deoxyribonucleoside that is esterified with (ortho)phosphate or an oligophosphate at any hydroxyl group on the deoxyribose moiety.
Identifier: GO:0032556
Parent terms: is a pyrimidine nucleotide binding; is a carbohydrate derivative binding
